TEAD-YAP complex
Sus scrofa, Gene Ontology annotations

A transcription factor complex that is composed of the one DNA binding protein of the TEAD family and the transcriptional coactivator YAP.

Identifier: GO:0140552
Parent terms: is a RNA polymerase II transcription regulator complex
Aspect: cellular component
Evidence codes: IEA electronic annotation

Genes annotated directly (2):
- TEAD2 (TEA domain transcription factor 2): part of, IEA
- YAP1 (Yes1 associated transcriptional regulator): part of, IEA
